Organism: Homo sapiens
Source: Enrichr library Transcription Factor PPIs
Set type: proteins that physically interact with the named protein or belong to its complex

Genes (418):
ABL1, ABRAXAS1, ACACA, ACOT7, ACTG1, AHR, AKT1, ALDH9A1, ANKRD26, ANKRD28, ANKRD44, ANTXR1, AP2A1, APLP2, AR, ARNT, ASH2L, ATF1, ATM, ATP1B1, ATP1B3, ATR, ATRIP, AURKA, AURKC,
BABAM1, BABAM2, BACH1, BAP1, BARD1, BCL2, BLM, BORA, BRAP, BRAT1, BRCA2, BRCC3, BRD7, BRIP1, CABYR, CAPZB, CASP3, CCNA1, CCNA2, CCNB1, CCND1, CCNE1, CCNH, CCR4, CDK1,
CDK16, CDK2, CDK4, CDK5, CDK7, CDK8, CDK9, CDKN2A, CDKN2AIP, CDKN2D, CDS1, CEP350, CEP43, CETN1, CHEK1, CHEK2, CLSPN, CNRIP1, CNTLN, CNTN4, COL1A1, COMMD1, COPE, CREB1, CREBBP,
CRIPAK, CRYZL1, CSNK2A1, CSNK2B, CSTF1, CSTF2, CTBP1, CTCFL, CTNNB1, CUBN, DALRD3, DAZAP1, DBF4, DCLRE1C, DCN, DDX24, DHX9, DNAJA1, DNAJA3, DNAJB1, DNHD1, DRG1, DYNC1H1, DYNLT2B, E2F1,
E2F4, EIF3B, EIF4A2, EIF5B, ELK1, ELK4, ENO1, EP300, ERCC6, ERO1B, ESR1, ETS1, ETV4, ETV5, EWSR1, EZR, FANCA, FANCD2, FBXO44, FBXO5, FHL2, FLI1, FLII, FLNA, FOXO3,
GATA3, GFI1B, GGN, GPN1, GPN3, GSK3B, GTF2E1, GTF2F1, GTF2H4, GTF2I, GTF3C4, GUSBP1, H2AC20, H2AC6, H2AX, H3C14, H4C1, HDAC1, HDAC2, HECTD3, HERC2, HIBADH, HIF1A, HIVEP1, HMMR,
HNRNPA1, HNRNPA2B1, HNRNPD, HOXA2, HOXC12, HSPA14, HSPA8, HSPD1, IFI16, INPP1, ITIH5, ITPRID2, JAK1, JAK2, JUN, JUNB, JUND, JUP, KAT2A, KDM1A, KIF1B, KPNA1, KPNA2, KPNA6, LCMT1,
LDHC, LMO4, LONRF1, MACROH2A1, MAN2C1, MAP3K1, MAP3K3, MAP4K4, MAPK1, MAPK3, MAPKAP1, MDC1, MED1, MED13, MED17, MED21, MED23, MED24, MLH1, MNAT1, MORF4L1, MRE11, MRM2, MRPL36, MRPL39,
MSH2, MSH3, MSH6, MSN, MT-ND1, MTA2, MTOR, MYC, MYL12A, NBN, NCK1, NCOA2, NCOA3, NELFB, NFKB1, NFYA, NINL, NKAPL, NMI, NPC2, NPM1, NUFIP1, NUMA1, NUP133, NUP153,
NUP188, ODF2, OLIG1, ORC2, ORC3, PABPC1, PALB2, PARP1, PAX2, PCBP2, PCLAF, PEG3, PEX5, PGR, PHB2, PHF12, PIAS1, PIAS4, PIK3R1, PILRB, PISD, POLR2A, POLR2C, POLR2D, POLR2E,
POLR2G, POLR2H, POLR2I, POLR2J, POLR2K, POLR2M, POMGNT1, POU2F1, PPHLN1, PPP1CA, PPP1CB, PPP1CC, PPP1R18, PPP1R3A, PPP1R9B, PPP2CA, PPP2R5C, PPP6C, PPP6R1, PPP6R3, PREP, PRKCA, PRKDC, PRR5, PSAP,
PSMA6, PSMG1, RACK1, RAD23B, RAD50, RAD51, RANBP9, RB1, RBBP4, RBBP7, RBBP8, RBL1, RBL2, RBX1, RCC1L, RDX, RECQL5, RELA, RFC1, RFC2, RICTOR, RNF216, RNF8, RNGTT, RPA1,
RPAP2, RPAP3, RPGRIP1, RPL31, RPRD1A, RPRD1B, RTKN2, RWDD4, SDK2, SEM1, SH2B1, SIRT1, SIRT2, SKP1, SKP2, SMAD2, SMAD3, SMAD4, SMARCA2, SMARCA4, SMARCB1, SMARCC1, SMARCC2, SMARCD2, SMC1A,
SNRNP200, SNX3, SNX6, SOX30, SP1, SPATA4, SRC, SRSF1, STAT1, STAT3, STAT5A, STRN, SUB1, SUMO1, SUMO2, SUMO3, SUPT3H, SUPT6H, TADA3, TAF10, TAF9, TARDBP, TARS1, TATDN2, TCF3,
TERF1, TERF2, TEX101, TFAP2A, TFAP2C, TFAP4, THOC3, TLE4, TOP2A, TOPBP1, TP53, TP53BP1, TP63, TP73, TPM1, TPM3, TPTE2, TPX2, TRIM24, TRIM46, TRIM74, TRRAP, TSEN54, TUBA4A, TUBB,
TUBG1, TULP2, UBA1, UBB, UBC, UBE2D1, UBE2D2, UBE2D3, UBE2E1, UBE2E2, UBE2E3, UBE2I, UBE2J1, UBE2K, UBE2L3, UBE2N, UBE2T, UBE2W, UBE3A, UBXN1, UIMC1, USF2, USH2A, USP2, VCP,
VDR, VSIG8, WDR48, WDR6, WNT2B, XIAP, XIST, XRCC1, XRCC5, XRCC6, YBX1, YWHAZ, YY1, ZCCHC8, ZDHHC5, ZNF280D, ZNF350, ZSCAN21

Gene set: BRCA1
